Organism: Homo sapiens
Source: Harmonizome dataset Pathway Commons Protein-Protein Interactions
Set type: interacting protein
Association: protein-protein associations from low-throughput or high-throughput protein-protein interaction data
Measurement: association by data aggregation

Genes (7):
- CDC25A (cell division cycle 25A)
- CEP63 (centrosomal protein 63)
- ELAVL1 (ELAV like RNA binding protein 1)
- IL1RAP (interleukin 1 receptor accessory protein)
- KRT18 (keratin 18)
- NRF1 (nuclear respiratory factor 1)
- UBC (ubiquitin C)

Set: CCNI
cyclin I. The protein encoded by this gene belongs to the highly conserved cyclin family, whose members are characterized by a dramatic periodicity in protein abundance through the cell cycle. Cyclins function as regulators of CDK kinases. Different cyclins exhibit distinct expression and degradation patterns which contribute to the temporal coordination of each mitotic event. This cyclin shows the highest similarity with cyclin G. The transcript of this gene was found to be expressed constantly during cell cycle progression. The function of this cyclin has not yet been determined. [provided by RefSeq, Jul 2008] (NCBI Entrez Gene Database, 10983)
Link: http://www.ncbi.nlm.nih.gov/gene/10983
